# Dopaminergic neuron, Brain

Organism: Mus musculus
Source: CellMarker 2.0
Tissue: Brain
Condition: normal

Marker genes (24):
- Cplx1 (complexin 1): experiment (PMID 32749220)
- Foxa2 (forkhead box A2): experiment (PMID 34459315)
- En1/2: experiment (PMID 34459315)
- Dlk1 (delta like non-canonical Notch ligand 1): experiment (PMID 32749220)
- Cplx2 (complexin 2): experiment (PMID 32749220)
- Th (tyrosine hydroxylase): experiment (PMID 31411560, 32749220)
- Slc18a2 (solute carrier family 18 (vesicular monoamine), member 2): experiment (PMID 31411560, 32749220)
- Pbx1 (pre B cell leukemia homeobox 1): experiment (PMID 32749220)
- Lmx1b (LIM homeobox transcription factor 1 beta): experiment (PMID 34459315)
- Epha5 (Eph receptor A5): experiment (PMID 32749220)
- Slc10a4 (solute carrier family 10 (sodium/bile acid cotransporter family), member 4): experiment (PMID 32749220)
- Chrna6 (cholinergic receptor, nicotinic, alpha polypeptide 6): experiment (PMID 32749220)
- Aldh1a1 (aldehyde dehydrogenase family 1, subfamily A1): experiment (PMID 32749220)
- Cpne7 (copine VII): experiment (PMID 32749220)
- Erc2 (ELKS/RAB6-interacting/CAST family member 2): experiment (PMID 32749220)
- Rab3c (RAB3C, member RAS oncogene family): experiment (PMID 32749220)
- En1 (engrailed 1): experiment (PMID 32749220)
- Nr4a2 (nuclear receptor subfamily 4, group A, member 2): reported as Nurr1; experiment (PMID 34459315)
- Pitx3 (paired-like homeodomain transcription factor 3): experiment (PMID 34459315)
- Ddc (dopa decarboxylase): experiment (PMID 32749220)
- Ret (ret proto-oncogene): experiment (PMID 32749220)
- Chrna4 (cholinergic receptor, nicotinic, alpha polypeptide 4): experiment (PMID 32749220)
- Slc6a3 (solute carrier family 6 (neurotransmitter transporter, dopamine), member 3): experiment (PMID 31411560, 32749220)
- Syt1 (synaptotagmin I): experiment (PMID 32749220)

Cell Ontology: CL:0000700
Papers: Molecular and anatomical organization of the dorsal raphe nucleus. eLife 2019 (PMID 31411560) | Heterogeneous somatostatin-expressing neuron population in mouse ventral tegmental area. eLife 2020 (PMID 32749220) | Cell Type-Specific Nuclei Markers: The Need for Human Brain Research to Go Nuclear. The Neuroscientist : a review journal bringing neurobiology, neurology and 2021 (PMID 34459315)
